Serotonergic synapse
Homo sapiens, miEAA, miRPathDB KEGG mature

microRNAs (14):
- hsa-miR-203a-3p
- hsa-miR-6821-5p
- hsa-miR-9-3p
- hsa-miR-424-3p
- hsa-miR-4520-3p
- hsa-miR-1268a
- hsa-miR-4529-3p
- hsa-miR-1268b
- hsa-miR-6816-3p
- hsa-miR-6786-3p
- hsa-miR-143-3p
- hsa-miR-219b-5p
- hsa-miR-585-3p
- hsa-miR-132-3p
